Right Atrial Isomerism
Homo sapiens, DisGeNET, all sources

UMLS: C3178806
Class: Congenital Abnormality

Score 0.3 or more (5):
- GDF1 (growth differentiation factor 1)
- ACVR2B (activin A receptor type 2B)
- CRIPTO (cripto, EGF-CFC family member)
- LEFTY2 (left-right determination factor 2)
- MMP21 (matrix metallopeptidase 21)

Score 0.1 to 0.3 (2):
CFC1, CFC1B

Score below 0.1, mostly text-mined (7):
SLC5A5, CXCR3, PON1, RNH1, TG, PPP1R13L, SHC3
